Organism: Homo sapiens
Source: GenCC gene-disease validity submissions

Genes (1):
- OAT: definitive (autosomal recessive, ClinGen) PMID:1609808 PMID:2492100; strong (autosomal recessive, Labcorp Genetics (formerly Invitae)) PMID:258870 PMID:1737786; supportive (autosomal recessive, Orphanet) PMID:23076989; definitive (autosomal recessive, G2P); 2 more

Disease: ornithine aminotransferase deficiency
Identifier: MONDO:0009796
